Organism: Caenorhabditis elegans
Source: WormEnrichr library Phenotypes WormBase 2018
Set type: genes associated with a phenotype

Genes (117):
21ur-11728, 21ur-13027, acd-2, acd-5, acr-14, acr-2, acr-3, acr-6, acr-9, asic-2, asp-9, bas-1, basl-1, C15C8.6, C15C8.8, C29E6.8, dnc-1, dop-2, dop-4, egas-2, egg-5, egl-11, egl-12, egl-2, egl-20,
egl-21, egl-27, egl-32, egl-5, egl-7, egl-9, ets-10, F54E4.4, flp-12, flp-17, flr-1, gly-2, gpa-11, gpa-13, gpa-14, gpa-15, gpa-2, gpa-3, gpa-4, gpa-5, gpa-6, gpa-8, hcf-1, ins-2, ins-25,
ins-28, ins-3, jnk-1, K11G12.9, lev-1, lig-4, lon-2, M01A10.7, mec-10, mir-124, mod-1, nlp-1, nlp-17, nlp-8, npr-11, npr-2, ocr-4, odr-3, pcca-1, rab-3, sem-4, ser-1, ser-5, sng-1, syg-2,
T10A3.2, T10A3.5, T19A6.1, tom-1, tph-1, trp-4, trpa-1, trpl-2, tyra-3, unc-1, unc-10, unc-101, unc-104, unc-105, unc-108, unc-115, unc-118, unc-122, unc-14, unc-18, unc-2, unc-26, unc-3, unc-30, unc-32,
unc-34, unc-37, unc-38, unc-4, unc-44, unc-55, unc-63, unc-68, unc-69, unc-75, unc-76, unc-77, unc-8, unc-9, vab-7, ZK1290.18, zyg-9

Gene list: coiling frequency increased WBPhenotype:0002300
